Organism: Mus musculus (genes given as human orthologs)
Source: Harmonizome dataset MPO Gene-Phenotype Associations
Set type: phenotype
Association: gene-phenotype associations from phenotyping studies of knockout mice
Measurement: association by various assays depending on phenotype

Genes (72):
TNFRSF1A, ATP2A2, ACTB, BECN1, ATP2C1, MSH6, TOM1L2, POLH, HELQ, CYLD, STK3, DKC1, TCF7, PRKCH, MAPKAPK5, TNK1, ERRFI1, FBXO4, APC, CDK11A, CDKN2C, CDKN1A, MSH2, PAQR3, BRCA1,
MET, PTCH1, CAV1, HRAS, PTEN, KRT14, SMARCB1, TRIM62, TNFRSF1B, RNF8, RINT1, PPARD, CDKN2A, PLCD1, CHUK, TP53, ETV6, S100A4, NBN, EAF2, PINX1, EGR1, MLH1, PRKCA, MEN1,
GRM1, PRDX1, HPRT1, NQO1, LZTS1, NQO2, MCM4, SIRT2, BRCA2, POLD1, XPA, GPX7, ERCC2, KRAS, CD34, KRT9, AURKB, MDM2, FZR1, SFN, GSTP1, NF2

Set: increased integument system tumor incidence
greater than the expected number of tumors originating in the integument system in a given population in a given time period (Mammalian Phenotype Ontology, MP_0010293)
Link: http://www.informatics.jax.org/searches/Phat.cgi?id=MP:0010293
